# cholesteatoma of middle ear

Organism: Xenopus tropicalis
Source: Alliance of Genome Resources disease annotations
Evidence codes: IEA electronic annotation

A mass of KERATIN-producing squamous EPITHELIUM that resembles an inverted (suck-in) bag of skin in the MIDDLE EAR. It arises from the eardrum (TYMPANIC MEMBRANE) and grows into the MIDDLE EAR causing erosion of EAR OSSICLES and MASTOID that contains the INNER EAR.

Associated genes (17):
- vegfb (vascular endothelial growth factor B): marker via orthology, IEA based on VEGFA (Hsa)
- tlr2 (toll like receptor 2): marker via orthology, IEA based on TLR2 (Hsa)
- LOC100494903 (intercellular adhesion molecule 5): marker via orthology, IEA based on ICAM1 (Hsa)
- LOC100494743 (intercellular adhesion molecule 5): marker via orthology, IEA based on ICAM1 (Hsa)
- LOC100485927 (toll-like receptor 2 type-2): marker via orthology, IEA based on TLR2 (Hsa)
- tp53 (tumor protein p53): marker via orthology, IEA based on TP53 (Hsa)
- tnf (tumor necrosis factor): marker via orthology, IEA based on TNF (Hsa)
- vegfa (vascular endothelial growth factor A): marker via orthology, IEA based on VEGFA (Hsa)
- mmp2 (matrix metallopeptidase 2): marker via orthology, IEA based on MMP2 (Hsa)
- cdkn1a (cyclin-dependent kinase inhibitor 1A): marker via orthology, IEA based on CDKN1A (Hsa)
- mmp1 (matrix metallopeptidase 1): marker via orthology, IEA based on MMP1 (Hsa)
- hif1a (hypoxia inducible factor 1 subunit alpha): marker via orthology, IEA based on HIF1A (Hsa)
- il1r1 (interleukin 1 receptor type 1 gene 1): marker via orthology, IEA based on IL1R1 (Hsa)
- il6 (interleukin 6): marker via orthology, IEA based on IL6 (Hsa)
- rela (RELA proto-oncogene, NF-kB subunit): marker via orthology, IEA based on RELA (Hsa)
- mmp9.2 (matrix metallopeptidase 9 gene 2): marker via orthology, IEA based on MMP9 (Hsa)
- fgf2 (fibroblast growth factor 2): marker via orthology, IEA based on FGF2 (Hsa)

Identifier: DOID:10964
Synonyms: aural cholesteatoma; aural cholesteatomas; cholesteatoma of middle ear and/or mastoid; cholesteatoma of middle ear and mastoid; cholesteatoma of the middle ear; epidermosis of ear
Parent terms: is a middle ear disease; is a cholesteatoma
